Neuronal acetylcholine receptor alpha-1 (CHRNA1)
Therapeutic Target Database, successful target

Gene: CHRNA1
Synonyms: CHNRA; Acetylcholine receptor subunit alpha; ACHRA
Class: Neurotransmitter receptor
Function: After binding acetylcholine, the AChR responds by an extensive change in conformation that affects all subunits and leads to opening of an ion-conducting channel across the plasma membrane.

Drugs by highest clinical status
Approved: Decamethonium (modulator)
